Phenotype: Abnormal subclavian artery morphology
Species: Homo sapiens
Database: Human Phenotype Ontology gene annotations
Description: Any anomaly of a subclavian artery.
Identifier: HP:0031251
Parent terms: is a Abnormal systemic arterial morphology
Child terms with annotated genes: Dilated left subclavian artery (2); Aberrant right subclavian artery (7)

Genes with this phenotype in their diseases (2):
- EP300 (EP300 lysine acetyltransferase): Rubinstein-Taybi syndrome due to EP300 haploinsufficiency (ORPHA:353284, occasional)
- CREBBP (CREB binding lysine acetyltransferase): Rubinstein-Taybi syndrome due to CREBBP mutations (ORPHA:353277, occasional)

Further genes annotated to more specific terms (9):
- ACTA2 (actin alpha 2, smooth muscle)
- DDX6 (DEAD-box helicase 6)
- DMRT2 (doublesex and mab-3 related transcription factor 2)
- KNSTRN (kinetochore localized astrin (SPAG5) binding protein)
- PIK3CD (phosphatidylinositol-4,5-bisphosphate 3-kinase catalytic subunit delta)
- PLD1 (phospholipase D1)
- PLXND1 (plexin D1)
- SRSF1 (serine and arginine rich splicing factor 1)
- TGFBR2 (transforming growth factor beta receptor 2)
